Organism: Homo sapiens
Source: ChEA3 tissue library, ovary
Content: genes co-expressed with the factor in samples of this tissue

Co-expressed genes (300):
KRTAP3-2, KRTAP3-3, MC3R, MTATP6P7, RP11-702F3.2, KRTAP16-1, GPHB5, RP11-822E23.5, POU5F1P4, MYLK4, HM190170.1, ST6GALNAC2P1, CICP26, RTL8A, RP11-485B17.9, SMO, RP11-330H6.5, RP11-165N19.2, FP325331.1, RP11-414C16.1, CCDC7, TIMD4, KASH5, ZNF423, NPAP1P6,
TOB2, RP13-150K15.1, GRAMD1C, RNF7P1, DENND2C, GATA1, AKAP8, TMEM145, PPP2R2B, DUX4, EVPL, OR51S1, TBC1D4, EN2, ANO8, CAMK2N1, APBB3, AL138479.3, ARIH1, C11orf24, DNAI4, JAKMIP2, C9orf50, TAF6, ZNF276,
FAM167A, PHETA1, RP11-192C21.1, DPRXP6, MARCHF3, HSPB6, RFX2, LMTK2, IFFO2, CTC-518B2.8, GGTLC2, AC116050.1, RP11-822E23.6, DOK4, NBL1, RP11-313E19.1, PLIN5, POM121C, SALL4P5, GGTLC3, TRAV40, SGCA, MTATP6P24, ARRB2, RPL29P3,
GGT8P, CTC-281F24.3, ANKLE2, UBAC2, IFI27L2, CGREF1, NABP1, HADHB, AGRP, EIF4ENIF1, DNAH1, OR6W1P, SHOX2, LCN1P1, CTBP2, CARINH, KLHL32, AC092170.1, CPNE6, UQCRFS1P3, RP11-342F17.1, BRPF1, NADSYN1, NDUFAF3, RP11-317B3.2,
CTD-2616J11.11, GPAA1P2, SUCLA2P1, MAPK10, PKMP3, ABC13-47488600E17.1, MTND4LP13, STAG3L2, ZIC3, RP11-3K24.1, CEP170B, LIMD1, VSNL1, OR6C6, KLHL30, KRT13, INPP5D, CNGA3, ADRB3, KRT37, SIGLEC14, LNPEP, NRG4, UTP3, MTND4P1,
LEMD3, LASP1NB, CALM2P2, MUC4, TYK2, AC024937.4, KAT6B, WDR3, SNX29P1, MRPS21P3, FGF9, RUSC1, C1QTNF5, RP6-159A1.2, NCKAP1L, ZNF439, SALL3, YY1P1, ADAT2, RMDN3, PAEP, CDH8, EHD3, TNRC18P1, AC009948.7,
MOSMO, OR1K1, ZDHHC19, POM121L9P, PNISR, BTNL9, MTND5P25, EXOSC10, RP4-609E1.2, RGL3, CTB-1I21.2, MLLT10, DHH, TMEM204, ANO9, CTD-2007H13.1, CYP2T1P, ESRP2, MTRF1LP1, BUB1B-PAK6, NECAB1, RP1-99E18.2, ANGPTL2, INO80E, ALPK2,
DNM1, PIGZ, DGKZP1, HLA-G, SNRPEP6, RP11-641C17.3, RP4-614O4.11, TNFRSF1B, SLC30A1, HNRNPA1P68, MRE11, FRMD4A, ERVW-2, ESPNP, DRD5P1, GINS3, RPL18AP2, ZNF37CP, MAP2K7, ZC3H7B, RPL29P7, KDM4A, RP11-734E19.1, EPN2, WBP2,
HUNK, UBTFL11, ARPC4-TTLL3, SEPTIN4, CYB5R2, LY6G6E, HHIP, TIMM29, CHST12, PABIR2, ZNF703, TSC22D2, CTSD, RHCG, CPAMD8, JMJD4, CBX3P1, PRKCB, DTX2P1, KLHL8, BNIPL, SAP130, AC092664.1, RASA4DP, RP3-395C13.1,
ELOBP4, OR7E157P, BAGE2, SSX13P, JOSD2, MRPL53, RP11-713H12.1, TENM4, AC109486.1, EXOC3L1, RP11-59H7.1, DGKA, VSTM2A, EVA1B, RP11-1212A22.4, AGAP3, USP17L17, CTD-2545G14.7, TUBBP2, ABO, TBPL2, OSBPL7, SLC9A5, RP11-498M14.1, LHFPL6,
RP11-359B20.1, MROH7-TTC4, VASH2, RAB5CP2, RHOBTB2, STIMATE-MUSTN1, RP3-342P20.2, RP11-512M8.5, NEIL1, AMIGO3, ARHGDIB, KCNMB1, BRF1, H3P4, GTF2IP13, ANO7, ELOF1, ZNF446, DLEU1, COLQ, ZNF335, TBX4, RALGDS, OR10V2P, PRRC2A,
FBXO46, SEMA4C, IRX3, ANKRD60, BOD1L2, FAM193A, TEDC1, RPGR, MSANTD1, CHMP7, RP11-766F14.2, DOK6, CCDC200, PCGF3, MYH11, LEMD2, RRP9, PGPEP1L, C19orf67, C22orf23, RBM17P3, HIF1AN, IGLON5, TNS2, AC013474.4

Transcription factor: BACH2 (BACH transcriptional regulator 2)
